microRNA set: MSL3
Species: Homo sapiens
Database: miEAA, NPInter precursor

microRNAs (5):
- hsa-mir-148a
- hsa-mir-26a-1
- hsa-mir-32
- hsa-mir-421
- hsa-mir-6766
